# spindle localization

Organism: Canis lupus familiaris
Source: Gene Ontology annotations
Aspect: biological process
Evidence codes: IBA biological aspect of ancestor; IEA electronic annotation

Any process in which is the spindle is transported to, and/or maintained in, a specific location.

Genes annotated directly (2):
- ASPM (assembly factor for spindle microtubules): involved in, IEA
- KASH5 (KASH domain containing 5): involved in, IBA; IEA

Further genes annotated to more specific terms (41):
MISP DYNC1H1 LLGL1 INPPL1 LOC100683373 ZW10 NDEL1 OOEP ANKFN1 SPATA17 LLGL2 NSFL1C SAPCD2 SPDL1 PAFAH1B1 MOS GPSM2 LOC119868166 HDAC3 UBXN2B CLASP1 HTT CLASP2 ARHGEF2 CENPA
SPIRE1 NDE1 LOC119864915 NDC80 A0A8I3P647 GPSM1 SPIRE2 INSC CCDC66 A0A8I3S0P2 PKHD1 CDK5RAP2 NUMA1 GJA1 DCTN1 A0A8I3P4P5

Identifier: GO:0051653
Synonyms: establishment and maintenance of spindle localization; spindle localisation
Parent terms: is a cell cycle process; is a organelle localization
Child terms with annotated genes: establishment of spindle localization (42)
